Fraser syndrome 2
Xenopus tropicalis, Alliance of Genome Resources disease annotations

A Fraser syndrome that has material basis in homozygous or compound heterozygous mutation in the FREM2 gene on chromosome 13q13.3.

Identifier: DOID:0111407
Synonyms: FRASRS2
Parent terms: is a Fraser syndrome
Evidence codes: IEA electronic annotation

Associated genes (1):
- frem2 (FRAS1 related extracellular matrix protein 2): implicated via orthology, IEA based on FREM2 (Hsa), Frem2 (Rno)
